Generalized torsion dystonia
Homo sapiens, Enrichr library Rare Diseases AutoRIF ARCHS4 Predictions

Set type: genes associated with a disease
Resource: https://amp.pharm.mssm.edu/geneshot/

Genes (200):
AARS1, ABCA2, ADAM11, AHCYL1, AK5, ALDOA, ANK1, AP2B1, AP2M1, ARF3, ASPNAT, ATG9A, ATP1A3, ATP2B2, ATP6V0A1, ATP6V1E1, ATXN7L3, BCL2L2, BRSK1, BSN, CADM3, CALM3, CAMK2A, CAMKK1, CAMKK2,
CARM1, CBLN3, CBLN4, CCK, CD99L2, CEND1, CHN1, CKAP5, CLCN4, CLSTN3, CLTC, CMTR1, CNTNAP1, CPEB4, CPLX1, CPLX2, DCTN1, DDB1, DIRAS2, DLG4, DLGAP1, DMTN, DNAJC6, DNM1, DYNC1H1,
DYNC1I1, EIF4G1, EPB41L3, FAIM2, FAM163B, FAM168B, FBXL16, FECH, GABARAPL1, GABRD, GAS7, GNAO1, GPRASP2, GRIN1, GTF3C1, HCN2, HDLBP, HK1, HPCAL4, HUWE1, IDS, ILRUN, INCENP, IQSEC2, IQSEC3,
KCNA2, KCNC1, KCNC3, KCNJ9, KCNMA1, KCNS1, KCNT1, KCTD2, KIAA0513, KIF1A, KIF3C, KIF5A, KLC2, LARP1, LGI3, LMTK2, LYNX1, MADD, MAP1A, MAP3K10, MAP4, MAPK8IP2, MAPRE3, MTURN, MYO5A,
NAP1L2, NAPB, NCDN, NCS1, NDRG4, NGEF, NOMO1, NOMO2, NPTN, NPTX1, NRGN, PACSIN1, PCDHGC5, PHF24, PHYHIP, PI4KA, PICALM, PLEKHM2, PNMA8B, PPFIA3, PPFIA4, PPM1A, PPP2R2C, PPP2R5B, PPP3R1,
PREPL, PRKAR1B, PRKCE, PRNP, PRPF8, PTPN11, QDPR, RAB3A, RAB6B, RAP1GAP, RASGRF1, RIMS3, RNF11, RP5-1187M17.10, RPH3A, RUSC2, SCAMP5, SCN1B, SEPTIN4, SEPTIN5, SERINC1, SERPINI1, SLC12A5, SLC17A7, SLC1A2,
SLC39A7, SLC6A17, SLC8A2, SNAP25, SNAP91, SNCB, SND1, SNPH, SORT1, SPOCK1, SPRYD3, SPTAN1, SPTB, SPTBN2, SPTBN4, STX1A, STX1B, STXBP1, SULT4A1, SV2B, SYN1, SYN2, SYNGR1, SYNJ1, SYP,
SYT1, SYT7, TFRC, THY1, TMEM151B, TMEM63B, TMOD2, TOLLIP, TPPP, TRIM10, TSPAN7, UBQLN1, UBR4, UNC13A, UNC5A, USP12, USP5, VSNL1, WBP2, WNK1, XK, XPO7, YWHAG, YWHAH, ZNF365
